glossopharyngeal placode
Danio rerio, Alliance of Genome Resources curated wild-type expression

Epibranchial placode that gives rise to the glossopharyngeal ganglia. Associated with the third pharyngeal arch.

Identifier: ZFA:0001296
Synonyms: petrosal placode
Parent terms: is a epibranchial placode
Aspect: zebrafish anatomy

Genes expressed here (3):
- pax2a (paired box 2a): (Pharyngula:Prim-5, immunohistochemistry) PMID:24358375; (Pharyngula:Prim-5, RNA in situ) PMID:17215310
- phox2a (paired like homeobox 2A): (Hatching:Long-pec, RNA in situ) PMID:17195184
- neurog1 (neurogenin 1): (Pharyngula:Prim-5, RNA in situ) PMID:18572157
